Organism: Xenopus tropicalis
Source: Gene Ontology annotations
Aspect: biological process
Evidence codes: IBA biological aspect of ancestor

Genes annotated directly (1):
- lyn (LYN proto-oncogene, Src family tyrosine kinase): involved in, IBA

GO term: Fc receptor mediated stimulatory signaling pathway
The series of molecular signals generated as a consequence of a the binding of the Fc portion of an immunoglobulin by an Fc receptor capable of activating or perpetuating an immune response. The Fc portion of an immunoglobulin is its C-terminal constant region.
Identifier: GO:0002431
Synonyms: Fc receptor mediated stimulatory signalling pathway; Fc-receptor mediated stimulatory signaling pathway
Parent terms: is a immune response-activating cell surface receptor signaling pathway
